# hypoplasia of the fovea

Organism: Homo sapiens
Source: Harmonizome dataset HPO Gene-Disease Associations
Set type: phenotype
Association: gene-phenotype associations by mapping disease genes to disease phenotypes
Measurement: association by data aggregation

Underdevelopment of the fovea centralis. (Human Phenotype Ontology, HP_0007750)

Genes (9):
- CACNA1F (calcium voltage-gated channel subunit alpha1 F)
- PAX6 (paired box 6)
- ELP4 (elongator acetyltransferase complex subunit 4)
- SLC38A8 (solute carrier family 38 member 8)
- GDF6 (growth differentiation factor 6)
- GDF3 (growth differentiation factor 3)
- TYR (tyrosinase)
- OCA2 (OCA2 melanosomal transmembrane protein)
- MITF (melanocyte inducing transcription factor)

Link: http://compbio.charite.de/hpoweb/showterm?id=HP:0007750
